Organism: Homo sapiens
Source: Enrichr library ProteomicsDB 2020
Set type: proteins with high abundance in a cell line or tissue by mass spectrometry
Resource: https://www.proteomicsdb.org/

Genes (481):
UBQLN4, USP38, SPNS1, OSBP2, TSEN15, MAN2A1, ZDHHC3, GFM1, HDGF, RGL2, COPZ1, SMAD5, NKIRAS2, PAK4, MTHFD1, ASS1, CRADD, AIMP1, PIN4, GALNT6, IMPDH1, PDPK1, DSG1, MYG1, COPS3,
EMC3, LSM1, COMMD10, FBXO30, DOLPP1, FOXP1, CROT, IQGAP1, PSMA2, DNAH10, PSMB3, ANO1, RTN4IP1, UBE2A, MID1IP1, PKN2, ELAPOR1, PTPA, COPB1, KXD1, COPB2, TARS1, SCAMP1, GNPDA1, CAND1,
IFRD2, QTRT1, PGP, HACL2, HSP90AB2P, IRAK1, SLC9D1, ATP6V0D2, GMPS, ARHGAP39, PDCD2, PRDX6, TNRC18, PSMC6, CMBL, TRIM14, ARF1, KRT9, CBFA2T2, ABHD11, GSTZ1, EPS8L1, TMTC3, HSPB1, GLB1,
PRPS2, MAPK7, RNPEP, FAM91A1, AMZ2, PDCD6, ITGB8, ACOT7, UBQLN2, IMPDH2, PDE4D, HINT1, POLI, FCER1G, EPC1, RAVER1, OLA1, PPP1R13B, TBX3, GET3, SRM, FIS1, MAP2K3, ETV6, MGST2,
NME2, BOLA2B, PSMA5, CARHSP1, KDM6A, SLC31A1, DYNC1I2, SDSL, TBC1D25, TNRC6C, CUTA, XYLT2, VPS11, FASN, NAGLU, DDT, FAAP100, TPT1, CORO1B, DCTPP1, ALG12, SLC41A3, DYNC1LI1, SURF4, AGR2,
NDUFA1, TUBGCP2, TSPYL2, MRPL23, VDAC2, CLEC3B, SERPINB7, FOXA1, SORD, ZBTB2, TPD52L1, LUM, PEBP1, COMT, PEX5, NAF1, ABCA3, POFUT4, MAPK3, TPRG1L, CAPZA2, RPSA, PSMG3, GDI2, GOLPH3,
GPT2, PRDX4, GTF2IRD1, ALKBH8, ARRDC1, TM9SF2, PIN1, ITIH2, AKAP10, AIMP2, TTPAL, XXYLT1, MB, ARL2BP, RFX1, COMMD5, DSC1, CEP164, TFG, ABAT, CBR1, DHX35, ARHGAP1, PPDPF, GLRX2,
HSP90AA4P, NR2C2AP, AP1B1, GSTK1, PHF12, NTAQ1, PRMT1, MCTS1, SETD7, RBM38, CASP14, HMOX2, ME1, TTC21B, BAG6, PPP1R37, ASNS, DDX6, ARFGEF3, PRMT6, CXXC1, ADAT1, RPS6KB2, GDF15, NFATC2IP,
FBXW9, DCAF7, NFKBIB, NEDD4, CAMK2G, FPGT, PUDP, KDM5C, RPL23, FBXO11, NIF3L1, TLR7, IPO11, KLHDC2, TXNRD1, RPS3, COMTD1, CSNK2B, EEF1A2, EEF1B2, QRSL1, PGLS, SNRPD1, BCOR, DOP1B,
EIF2A, PODXL2, BLVRB, NOCT, DTD2, ARFIP1, GPAM, KPNA3, SH2B1, NSMCE2, CNIH4, CCT6A, NHSL3, PIR, ESPN, ARF6, CERS2, BOLA1, RAB11FIP1, NANS, PCBD2, UBE2C, FKBP3, TBCEL, EVI5,
SERPINA7, PRODH, RAB14, MANSC1, HEATR6, NDEL1, TRIM28, SMYD2, SHROOM2, SEC23A, RPLP0, ELF3, ATP1B3, PHKA2, UBE2N, COPE, MIMS2, TSKU, THG1L, BID, SREBF2, L2HGDH, PSMC3, DYNLRB1, SCML2,
LRRC8E, SNCG, FLG2, FKBP4, LDB1, PSMD11, TNPO2, ITCH, CRTC1, SNX14, RPL9P8, CRYM, TUBAL3, TPCN1, ANKRD54, NAA38, MAPKAP1, EEFSEC, UMPS, RALGAPA1, ADK, IFITM3, STC2, CYB561, RAD23A,
GPI, ATG7, OVCA2, PC, NAXE, DLG5, AIP, RBSN, ST3GAL1, MRPS17, LMCD1, RPS15, PZP, PDXK, HSPB8, ACY3, PYCR1, USP40, DDHD2, ARL3, EPN2, EDC4, ABCC5, HSD17B10, SNX27,
TSLIG3C, ITIH3, EBP, UBA1, TATDN1, PCMT1, SERPINF1, U2AF2, UGDH, TAX1BP3, GALNT3, TTC17, BTF3, ZMIZ1, NAGK, EPN3, PSMB1, GAA, REST, UBE4A, TRERF1, GAN, STARD13, POFUT1, CAPZA1,
DCXR, LMTK2, STAP2, CDC42SE2, TSEN2, UBQLN1, MVK, CTPS2, MED27, AP3M1, CSPP1, RAB29, IQSEC2, SENP8, TGM3, PPP2R1A, NIPSNAP1, AHDC1, LATS1, ISOC1, TRIM65, GSTM3, C4orf36, PADI2, AP3M2,
LSM4, COG7, INPP4B, KHK, RAB3A, G6PC3, LYST, MRI1, IFT140, TMEM65, SLC12A2, TMEM132A, SEC24C, NRBF2, CPNE1, NHERF2, LAMTOR2, LMAN2, NAP1L1, CSNK2A1, TMED7, BARD1, SEC13, LAMTOR3, LARP6,
XPOT, S100A16, ANXA11, PGK1, OSTC, SQLE, APPBP2, ERLIN2, CLN3, TRAP1, SELENOM, UFM1, RPS8, SDCBP, DERL1, VARS1, ARPC1A, ZBTB44, TUBA1C, WAC, EXOC4, NPEPL1, PPP2R5C, TRIM3, AKR7A2,
PACSIN1, NACA, USP32, CLTC, EIF3F, TAB2, DYNC1H1, TMEM39A, TRMU, NRAS, RPS6KB1, DHRS7B, DYNC1I1, PHF21A, PLXNA2, STUB1, FBP1, GNPNAT1, SENP6, EIF1, PYGM, HSPBP1, WDR54, GORASP1, PTOV1,
PPT1, TSEN34, COPA, C2orf72, DHTKD1, PCK2, ACTL6A, DNPEP, CASZ1, SCAMP3, MOCS3, APRT, EPPK1, ABRACL, MGST3, PRMT3, UPF1, TRIP13, ABCA13, SIK2, ADISSP, MARS1, CRTC2, RALGAPB, OTUD5,
HID1, NUDT12, C2orf76, HSD17B4, CRACR2A, DHX32

Gene set: Breast MCF-7 BTO:0000093 MFM R2-2
